Organism: Mus musculus
Source: miEAA, Published expressed tissue precursor

microRNAs (168):
mmu-mir-5099, mmu-mir-32, mmu-mir-154, mmu-mir-411, mmu-mir-490, mmu-mir-194-1, mmu-mir-92b, mmu-mir-210, mmu-mir-872, mmu-mir-29a, mmu-mir-146a, mmu-mir-30a, mmu-mir-200a, mmu-mir-342, mmu-mir-203, mmu-mir-34b, mmu-mir-574, mmu-mir-16-1, mmu-mir-107, mmu-mir-376c, mmu-mir-326, mmu-mir-200b, mmu-mir-744, mmu-mir-195a, mmu-mir-335,
mmu-mir-708, mmu-mir-301b, mmu-mir-1983, mmu-let-7f-2, mmu-mir-181d, mmu-mir-150, mmu-mir-496a, mmu-mir-26a-2, mmu-mir-361, mmu-mir-212, mmu-mir-296, mmu-mir-673, mmu-mir-1224, mmu-mir-532, mmu-mir-26b, mmu-mir-10b, mmu-mir-217, mmu-mir-378c, mmu-mir-7a-1, mmu-mir-378b, mmu-mir-181a-1, mmu-mir-130b, mmu-mir-1955, mmu-mir-495, mmu-let-7g,
mmu-mir-183, mmu-mir-139, mmu-mir-186, mmu-mir-152, mmu-mir-501, mmu-mir-122, mmu-mir-339, mmu-mir-351, mmu-mir-350, mmu-mir-23b, mmu-mir-15a, mmu-mir-7b, mmu-mir-130a, mmu-mir-450b, mmu-mir-185, mmu-mir-221, mmu-mir-92a-2, mmu-mir-222, mmu-mir-383, mmu-mir-148a, mmu-mir-96, mmu-mir-106b, mmu-let-7c-1, mmu-mir-20b, mmu-mir-345,
mmu-mir-98, mmu-mir-151, mmu-mir-34a, mmu-mir-16-2, mmu-mir-542, mmu-mir-199b, mmu-mir-7076, mmu-mir-181c, mmu-mir-540, mmu-let-7a-1, mmu-mir-384, mmu-mir-190a, mmu-mir-144, mmu-mir-31, mmu-mir-382, mmu-mir-10a, mmu-mir-33, mmu-mir-23a, mmu-mir-149, mmu-mir-491, mmu-mir-582, mmu-mir-329, mmu-mir-802, mmu-mir-421, mmu-mir-208a,
mmu-mir-378d, mmu-mir-216a, mmu-mir-379, mmu-mir-7a-2, mmu-mir-193a, mmu-mir-320, mmu-mir-300, mmu-mir-301a, mmu-mir-500, mmu-mir-181a-2, mmu-mir-423, mmu-mir-700, mmu-mir-672, mmu-mir-132, mmu-mir-125b-2, mmu-mir-6240, mmu-mir-193b, mmu-mir-200c, mmu-mir-194-2, mmu-mir-676, mmu-mir-6969, mmu-mir-5100, mmu-mir-27a, mmu-mir-28a, mmu-mir-7688,
mmu-mir-674, mmu-mir-34c, mmu-mir-652, mmu-mir-484, mmu-mir-541, mmu-mir-381, mmu-mir-29b-1, mmu-mir-30c-1, mmu-mir-204, mmu-mir-341, mmu-mir-153, mmu-mir-6236, mmu-mir-6546, mmu-mir-877, mmu-mir-598, mmu-mir-6921, mmu-mir-340, mmu-mir-99a, mmu-mir-455, mmu-mir-1981, mmu-mir-874, mmu-mir-141, mmu-mir-322, mmu-mir-362, mmu-mir-182,
mmu-mir-184, mmu-mir-30b, mmu-mir-369, mmu-mir-668, mmu-mir-99b, mmu-mir-145a, mmu-mir-192, mmu-mir-328, mmu-mir-148b, mmu-mir-101b, mmu-mir-375, mmu-mir-15b, mmu-mir-187, mmu-mir-1198, mmu-mir-26a-1, mmu-mir-499, mmu-mir-143, mmu-mir-19b-2

microRNA set: Pancreas
